# response to acidic ph

Organism: Homo sapiens
Source: Harmonizome dataset GO Biological Process Annotations 2015
Set type: biological process

Any process that results in a change in state or activity of a cell or an organism (in terms of movement, secretion, enzyme production, gene expression, etc.) as a result of a pH stimulus with pH < 7. pH is a measure of the acidity or basicity of an aqueous solution. (Gene Ontology, GO_0010447)

Genes (14):
- ASIC2 (acid sensing ion channel subunit 2)
- ASIC3 (acid sensing ion channel subunit 3)
- CHP1 (calcineurin like EF-hand protein 1)
- CTSS (cathepsin S)
- GPR65 (G protein-coupled receptor 65)
- LGMN (legumain)
- NOX1 (NADPH oxidase 1)
- PKD1L3 (polycystin 1 like 3, transient receptor potential channel interacting)
- PKD2L1 (polycystin 2 like 1, transient receptor potential cation channel)
- RAB11B (RAB11B, member RAS oncogene family)
- RAB11FIP5 (RAB11 family interacting protein 5)
- SERPINF1 (serpin family F member 1)
- SLC9A1 (solute carrier family 9 member A1)
- SRC (SRC proto-oncogene, non-receptor tyrosine kinase)

Link: http://amigo.geneontology.org/amigo/term/GO:0010447
